Disease: orofacial cleft 11
Species: Rattus norvegicus
Database: Alliance of Genome Resources disease annotations
Description: An orofacial cleft that has material basis in heterozygous mutation in the BMP4 gene on chromosome 14q22.
Identifier: DOID:0080404
Synonyms: nonsyndromic cleft lip with or without cleft palate 11; OFC11
Parent terms: is a orofacial cleft; is a cleft lip
Evidence codes: IEA electronic annotation

Associated genes (1):
- Bmp4 (bone morphogenetic protein 4): implicated via orthology, IEA based on BMP4 (Hsa)
